abnormal limb paddle morphology
Mus musculus, Mouse Genome Informatics, Mammalian Phenotype annotations of single-gene genotypes

any structural anomaly of the transient developing limb structure that develops from the limb bud; it is a dorsoventral flattening of the limb bud structure and develops into the foot plate

Identifier: MP:0011685
Parent terms: is a abnormal limb development

Genes whose perturbation gives this phenotype (2):
- Dync2i2 (dynein 2 intermediate chain 2): Dync2i2<tm1Blnw>/Dync2i2<tm1Blnw> PMID:28379358
- Wdr19 (WD repeat domain 19): Wdr19<twto>/Wdr19<twto> PMID:22228095; Wdr19<dmhd>/Wdr19<dmhd> PMID:22228095; Wdr19<dmhd>/Wdr19<twto> PMID:22228095
